absent inner cell mass proliferation
Mus musculus, Mouse Genome Informatics, Mammalian Phenotype annotations of single-gene genotypes

absence of expansion of the inner cell mass

Identifier: MP:0012114
Parent terms: is a decreased inner cell mass proliferation

Genes whose perturbation gives this phenotype (43):
- Prmt5 (protein arginine N-methyltransferase 5): Prmt5<Gt(RRA014)Byg>/Prmt5<Gt(RRA014)Byg> PMID:21159818
- Max (Max protein): Max<tm1Rdp>/Max<tm1Rdp> PMID:10640271
- Zfp24 (zinc finger protein 24): Zfp24<tm1Jifu>/Zfp24<tm1Jifu> PMID:17064688
- Smarcb1 (SWI/SNF related BAF chromatin remodeling complex subunit B1): Smarcb1<Gt(OST32815)Lex>/Smarcb1<Gt(OST32815)Lex> PMID:11313485
- Ezh2 (enhancer of zeste 2 polycomb repressive complex 2 subunit): Ezh2<tm1Jnw>/Ezh2<tm1Jnw> PMID:11390661
- Lin9 (lin-9 DREAM MuvB core complex component): Lin9<Gt(RRI306)Byg>/Lin9<Gt(RRI306)Byg> PMID:20404087
- Zfp830 (zinc finger protein 830): Zfp830<tm1Cota>/Zfp830<tm1Cota> PMID:15988037
- Serpinb5 (serine (or cysteine) peptidase inhibitor, clade B, member 5): Serpinb5<tm1Zha>/Serpinb5<tm1Zha> PMID:14985257
- Kat8 (K(lysine) acetyltransferase 8): Kat8<tm1.1Avo>/Kat8<tm1.1Avo> PMID:18541669
- Zc3h4 (zinc finger CCCH-type containing 4): Zc3h4<em1(IMPC)Mbp>/Zc3h4<em1(IMPC)Mbp> PMID:33246328
- Tsg101 (tumor susceptibility gene 101): Tsg101<tm1Mak>/Tsg101<tm1Mak> PMID:11172041
- Dab2 (disabled 2, mitogen-responsive phosphoprotein): Dab2<tm1Xxx>/Dab2<tm1Xxx> PMID:12413896
- Thap11 (THAP domain containing 11): Thap11<tm1.1Tpz>/Thap11<tm1.1Tpz> PMID:18585351
- Med28 (mediator complex subunit 28): Med28<tm1.2Vra>/Med28<tm1.2Vra> PMID:26445504
- Mad2l1 (MAD2 mitotic arrest deficient-like 1): Mad2l1<tm1Sorg>/Mad2l1<tm1Sorg> PMID:10892650
- Chek1 (checkpoint kinase 1): Chek1<tm1Mkt>/Chek1<tm1Mkt> PMID:10859163
- Mcm4 (minichromosome maintenance complex component 4): Mcm4<Gt(RRE056)Byg>/Mcm4<Gt(RRE056)Byg> PMID:17143284
- Cdx2 (caudal type homeobox 2): Cdx2<tm1Mmt>/Cdx2<tm1Mmt> PMID:10383162
- Pold1 (polymerase (DNA directed), delta 1, catalytic subunit): Pold1<tm1Uchi>/Pold1<tm1Uchi> PMID:19145245
- Cops2 (COP9 signalosome subunit 2): Cops2<tm1Nwe>/Cops2<tm1Nwe> PMID:12972599
- Sbds (SBDS ribosome maturation factor): Sbds<tm1Jrom>/Sbds<tm1Jrom> PMID:16914746
- Ahctf1 (AT hook containing transcription factor 1): Ahctf1<tm1Taga>/Ahctf1<tm1Taga> PMID:15507119
- Hspa5 (heat shock protein family A (Hsp70) member 5): Hspa5<tm1.1Alee>/Hspa5<tm1.1Alee> PMID:16847323
- Cops5 (COP9 signalosome subunit 5): Cops5<tm1Jka>/Cops5<tm1Jka> PMID:15299027
- Grb2 (growth factor receptor bound protein 2): Grb2<tm1Paw>/Grb2<tm1Paw> PMID:9865697
- Ptpmt1 (protein tyrosine phosphatase, mitochondrial 1): Ptpmt1<tm1Ckq>/Ptpmt1<tm1Ckq> PMID:21986498
- Terf1 (telomeric repeat binding factor 1): Terf1<tm1Tdl>/Terf1<tm1Tdl> PMID:12944479
- Taf10 (TATA-box binding protein associated factor 10): Taf10<tm1.1Lzt>/Taf10<tm1.1Lzt> PMID:12773572
- Cdc73 (cell division cycle 73, Paf1/RNA polymerase II complex component): Cdc73<Gt(RRE190)Byg>/Cdc73<Gt(RRE190)Byg> PMID:18212049
- Smarca5 (SNF2 related chromatin remodeling ATPase 5): Smarca5<tm1Ais>/Smarca5<tm1Ais> PMID:14617767
- Nbn (nibrin): Nbn<tm1Zqw>/Nbn<tm1Zqw> PMID:14612522
- Ncapg2 (non-SMC condensin II complex, subunit G2): Ncapg2<tm1Jdc>/Ncapg2<tm1Jdc> PMID:14729962
- Pelo (pelota mRNA surveillance and ribosome rescue factor): Pelo<tm1Imad>/Pelo<tm1Imad> PMID:12556505
- Prpf19 (pre-mRNA processing factor 19): Prpf19<tm1Glri>/Prpf19<tm1Glri> PMID:17283042
- Txn1 (thioredoxin 1): Txn1<tm1Mmt>/Txn1<tm1Mmt> PMID:8812119
- Gadd45gip1 (growth arrest and DNA-damage-inducible, gamma interacting protein 1): Gadd45gip1<tm1Kong>/Gadd45gip1<tm1Kong> PMID:18200042
- Mtor (mechanistic target of rapamycin kinase): Mtor<tm1Yam>/Mtor<tm1Yam> PMID:15254238; Mtor<Gt(OST92090)Lex>/Mtor<Gt(OST92090)Lex> PMID:17141160
- Rad51 (RAD51 recombinase): Rad51<tm1Hst>/Rad51<tm1Hst> PMID:8943369
- Gins1 (GINS complex subunit 1): Gins1<tm1Ntak>/Gins1<tm1Ntak> PMID:16287864
- Cdc45 (cell division cycle 45): Cdc45<tm1Dta>/Cdc45<tm1Dta> PMID:11416137
- Tardbp (TAR DNA binding protein): Tardbp<tm1.1Ckjs>/Tardbp<tm1.1Ckjs> PMID:20014337
- Chordc1 (cysteine and histidine rich domain containing 1): Chordc1<tm1Mbra>/Chordc1<tm1Mbra> PMID:20230755
- Psmd4 (proteasome (prosome, macropain) 26S subunit, non-ATPase, 4): Psmd4<tm1Smta>/Psmd4<tm1Smta> PMID:17646385
